congenital muscular dystrophy due to LMNA mutation
Danio rerio, Alliance of Genome Resources disease annotations

A congenital muscular dystrophy characterized by autosomal dominant inheritance that has material basis in heterozygous mutation in the LMNA gene on chromosome 1q22.

Identifier: DOID:0110640
Synonyms: congenital muscular dystrophy LMNA-related; L-CMD; Mdcl
Parent terms: is a congenital muscular dystrophy; is a autosomal dominant disease; is a Laminopathies
Evidence codes: IEA electronic annotation

Associated genes (4):
- lmna (lamin A): implicated via orthology, IEA based on LMNA (Hsa), LamC (Dme), Lmna (Mmu)
- lmnb1 (lamin B1): implicated via orthology, IEA based on LamC (Dme)
- lmnb2 (lamin B2): implicated via orthology, IEA based on LamC (Dme)
- lmnl3 (lamin L3): implicated via orthology, IEA based on LamC (Dme)
